# Thromboembolism

Organism: Rattus norvegicus
Source: Rat Genome Database disease ontology annotations
Evidence codes: ISO sequence orthology

Obstruction of a blood vessel (embolism) by a blood clot (THROMBUS) in the blood stream.

Genes annotated directly (20):
- Gsn (gelsolin): ameliorates, ISO PMID:31002695
- Nos3 (nitric oxide synthase 3): susceptibility, ISO PMID:10531147
- Plat (plasminogen activator, tissue type): ISO from CTD PMID:8451030
- Cpb2 (carboxypeptidase B2): ISO PMID:14739223
- Fgg (fibrinogen gamma chain): ISO from ClinVar PMID:25741868
- F5 (coagulation factor V): ISO PMID:11471205; ISO from CTD PMID:14693181; ISO from ClinVar PMID:19486170; 1 more
- Plau (plasminogen activator, urokinase): ISO from CTD PMID:3718210
- Proc (protein C, inactivator of coagulation factors Va and VIIIa): ISO PMID:12067914; ISO from ClinVar PMID:1868249; ISO from CTD PMID:8052960
- Thbd (thrombomodulin): treatment, ISO PMID:24098750
- Jak2 (Janus kinase 2): ISO from CTD PMID:19636672
- F8 (coagulation factor VIII): ISO PMID:15634269
- Gas6 (growth arrest specific 6): ISO from CTD PMID:16564713
- F12 (coagulation factor XII): ISO from CTD PMID:16009717; ISO PMID:16009717
- Mertk (MER proto-oncogene, tyrosine kinase): ISO from CTD PMID:17047157
- F2 (coagulation factor II, thrombin): ISO PMID:11471205; ISO from CTD PMID:14693181; ISO PMID:15049384; 1 more
- F7 (coagulation factor VII): ISO from CTD PMID:20172985
- Gp1bb (glycoprotein Ib platelet subunit beta): ISO PMID:17095718
- Proz (protein Z, vitamin K-dependent plasma glycoprotein): ISO PMID:12297123; ISO PMID:12970515
- F3 (coagulation factor III, tissue factor): ISO PMID:24402608
- Pros1 (protein S): ISO from ClinVar PMID:25741868; ISO from CTD PMID:8052960

Further genes annotated to more specific terms (33):
Abo Ace B3gat2 Cd46 F9 Fbn2 Fga Fto Gp6 Gpx3 Habp2 Hmox1 Itga2b Itgb3 Kif11 Kl Klkb1 Kng1 Kng2 Ltc4s mt-Co3 mt-Nd4 Mthfr Selp Serpinc1
Serpind1 Serpine1 Stxbp2 Tfpi Tlr2 Tnf Vwf Zfpm2

Identifier: DOID:9003121
Synonyms: Thromboembolisms
Parent terms: is a Embolism and Thrombosis
Child terms with annotated genes: Venous Thromboembolism (28); Intracranial Embolism and Thrombosis (24)
